catecholaminergic polymorphic ventricular tachycardia
Xenopus laevis, Alliance of Genome Resources disease annotations

A heart conduction disease characterized by adrenergically induced ventricular tachycardia manifesting as syncope and sudden death during exercise, stress or catecholamine infusion without the presence of structural cardiac abnormalities.

Identifier: DOID:0060674
Synonyms: bidirectional tachycardia induced by catecholamines; catecholamine-induced polymorphic ventricular tachycardia
Parent terms: is a monogenic disease; is a heart conduction disease; is a Ventricular Tachycardia
Child terms with annotated genes: catecholaminergic polymorphic ventricular tachycardia 2 (1); catecholaminergic polymorphic ventricular tachycardia 4 (2); catecholaminergic polymorphic ventricular tachycardia 5 (1)
Evidence codes: IEA electronic annotation

Associated genes (1):
- trdn.L (triadin L homeolog): implicated via orthology, IEA based on TRDN (Hsa)

Further genes annotated to more specific terms (3):
calm1.L, casq2.S, calm1.S
